GO term: miRNA binding
Species: Arabidopsis thaliana
Database: Gene Ontology annotations
Description: Binding to a microRNA, a 21-23 nucleotide RNA that is processed from a stem-loop RNA precursor (pre-miRNA) that is encoded within plant and animal genomes.
Identifier: GO:0035198
Synonyms: microRNA binding
Parent terms: is a regulatory RNA binding
Aspect: molecular function
Evidence codes: IBA biological aspect of ancestor; IDA direct assay; IEA electronic annotation; IPI physical interaction; ISS sequence or structural similarity

Genes annotated directly (13):
- AGO1 (Stabilizer of iron transporter SufD / Polynucleotidyl transferase): enables, IDA PMID:16081530; IDA PMID:16998468; IPI with SDN1 PMID:30181559; IPI with CPR5 PMID:35137215
- AGO4 (Argonaute family protein): enables, IDA PMID:16998468
- GRP7 (cold, circadian rhythm, and rna binding 2): enables, IDA PMID:31812689; IEA
- AGO10 (Stabilizer of iron transporter SufD / Polynucleotidyl transferase): enables, IDA PMID:21496644
- AT3G21290 (dentin sialophosphoprotein-like protein): enables, IDA PMID:32636339; IBA
- ARF10 (auxin response factor 10): enables, ISS PMID:15829600
- ARF16 (auxin response factor 16): enables, ISS PMID:15829600
- AT3G15680 (Ran BP2/NZF zinc finger-like superfamily protein): enables, IDA PMID:41519890
- SDN1 (small RNA degrading nuclease 1): enables, IPI with AGO1 PMID:30181559
- GRP4 (glycine-rich RNA-binding protein 4): enables, IDA PMID:31812689; IEA
- CCR1: enables, IDA PMID:31812689; IEA
- HYL1 (dsRNA-binding domain-like superfamily protein): enables, IDA PMID:17369351
- GR-RBP2 (glycine-rich RNA-binding protein 2): enables, IDA PMID:31812689; IEA
